Tragopan temminckii: curated Gene Ontology annotations
Source: UniProt-GOA
Evidence codes: ISS sequence or structural similarity

mitochondrial inner membrane (cellular component, GO:0005743)
- MT-CYB (Cytochrome b): located in, ISS
